water transmembrane transporter activity
Arabidopsis thaliana, Gene Ontology annotations

Enables the transfer of water (H2O) from one side of a membrane to the other.

Identifier: GO:0005372
Parent terms: is a transmembrane transporter activity
Child terms with annotated genes: water channel activity (35)
Aspect: molecular function
Evidence codes: IDA direct assay

Shown not to apply (1):
- NIP6;1 (NOD26-like intrinsic protein 6;1): enables, IDA PMID:18952773

Further genes annotated to more specific terms (35):
PIP2;4, SIP1;2, GAMMA-TIP, PIP2B, PIP1;5, NLM1, PIP1;4, TIP4;1, NIP3;1, PIP1B, AT1G52180, PIP2A, TIP2, NIP7;1, PIP3, PIP2E, PIP2;5, PIP1A, PIP2;8, TIP1;3, NIP2;1, NIP1;2, NIP4;2, NIP4;1, BETA-TIP,
TIP2;2, RD28, NIP5;1, TIP2;3, TIP5;1, SIP1A, AT2G29870, TIP3;1, DELTA-TIP, PIP1C
